# radial glial endfoot detachment

Organism: Mus musculus
Source: Mouse Genome Informatics, Mammalian Phenotype annotations of single-gene genotypes

detachment of the radial glia cell endfoot from the pial basement membrane

Genes whose perturbation gives this phenotype (4):
- B4gat1 (beta-1,4-glucuronyltransferase 1): B4gat1<m1Ddg>/B4gat1<tm1(KOMP)Vlcg> PMID:23217742
- Crppa (CDP-L-ribitol pyrophosphorylase A): Crppa<m1Ddg>/Crppa<m1Ddg> PMID:23217742
- Foxc1 (forkhead box C1): Foxc1<hith>/Foxc1<hith> PMID:17715063
- Pomgnt2 (protein O-linked mannose beta 1,4-N-acetylglucosaminyltransferase 2): Pomgnt2<tm1Kkat>/Pomgnt2<tm1Kkat> PMID:24256719

Identifier: MP:0020391
Synonyms: detached radial glia endfeet
Parent terms: is a abnormal radial glial cell endfoot morphology
